chemical compound accumulation: increased (FAD)
Saccharomyces cerevisiae S288C, Saccharomyces Genome Database phenotype annotations

Parent terms: is a chemical compound accumulation: increased

Genes whose perturbation gives this phenotype (1):
- FPY1 (flavin adenine dinucleotide pyrophosphatase): null, classical genetics, nonfermentable carbon source | stationary phase, slight increase PMID:29902190
